# peroxisome membrane biogenesis

Organism: Macaca mulatta
Source: Gene Ontology annotations
Aspect: biological process
Evidence codes: IEA electronic annotation

The process in which a peroxisome membrane is synthesized, aggregates, and bonds together.

Genes annotated directly (1):
- PEX16 (peroxisomal biogenesis factor 16): involved in, IEA

Identifier: GO:0016557
Parent terms: is a membrane biogenesis; part of peroxisome organization
